Hippasa partita: curated Gene Ontology annotations
Source: UniProt-GOA
Evidence codes: IDA direct assay

metalloendopeptidase activity (molecular function, GO:0004222)
- P85975 (Zinc metalloproteinase partitagin): enables, IDA PMID:21150580; enables, IDA PMID:17555860

metallopeptidase activity (molecular function, GO:0008237)
- P85975: enables, IDA PMID:17555860

toxin activity (molecular function, GO:0090729)
- P85975: enables, IDA PMID:17555860

zinc ion binding (molecular function, GO:0008270)
- P85975: enables, IDA PMID:17555860

extracellular region (cellular component, GO:0005576)
- P85975: located in, IDA PMID:17555860

venom-mediated disruption of extracellular matrix in another organism (biological process, GO:0044523)
- P85975: involved in, IDA (part of venom-mediated hemorrhage) PMID:17555860

venom-mediated fibrinolysis (biological process, GO:0044484)
- P85975: involved in, IDA PMID:21150580

venom-mediated hemorrhage (biological process, GO:0044358)
- P85975: involved in, IDA PMID:21150580; involved in, IDA PMID:17555860
